Organism: Homo sapiens
Source: Rat Genome Database disease ontology annotations
Evidence codes: EXP inferred from experiment; IAGP association of genotype and phenotype

Genes annotated directly (1):
- MCCC1 (methylcrotonyl-CoA carboxylase subunit 1): EXP from CTD; IAGP from ClinVar; IAGP from OMIM; 20 more

Disease: 3-methylcrotonyl-CoA carboxylase 1 deficiency
A 3-Methylcrotonyl-CoA carboxylase deficiency that has material basis in homozygous or compound heterozygous mutation in the gene encoding the alpha subunit of 3-methylcrotonyl-CoA carboxylase on chromosome 3q27.
Identifier: DOID:0080579
Synonyms: 3 alpha methylcrotonylglycinuria 1; 3-Methylcrotonylglycinuria I; MCC1D; MCC1 deficiency; MCCD Type 1; methylcrotonoyl-CoA carboxylase 1 deficiency
Parent terms: is a 3-methylcrotonyl-CoA carboxylase deficiency
